Thrombin protease-activated receptor (PAR) pathway
Rattus norvegicus, NCI-Nature Pathway Interaction Database, Enrichment Map gene sets

Note: members projected from human orthologs

Genes (1):
F2
